Transcription factor: Tnfaip3 (tumor necrosis factor, alpha-induced protein 3)
Species: Mus musculus
Database: TFLink, small- and large-scale evidence

Targets (2):
- Bax (BCL2-associated X protein)
- Ppara (peroxisome proliferator activated receptor alpha)
